SECISBP2L (Homo sapiens): relations recorded in MSigDB transcription factor motif sets

SECISBP2L has its expression controlled by E4F1; HLF; IRF7; MAFG; NFIL3; RFX1; SPI1; TBP; VSX1.